microRNA set: ATPase complex (GO:1904949)
Species: Homo sapiens
Database: miEAA, GO Annotations indirect mature

microRNAs (303):
hsa-miR-548aa, hsa-miR-5693, hsa-miR-3189-5p, hsa-miR-216a-3p, hsa-miR-7855-5p, hsa-miR-6878-5p, hsa-miR-6779-5p, hsa-miR-324-5p, hsa-miR-935, hsa-miR-6805-3p, hsa-miR-6787-3p, hsa-miR-429, hsa-miR-8070, hsa-miR-6780a-5p, hsa-miR-7111-3p, hsa-miR-3167, hsa-miR-5787, hsa-miR-6824-5p, hsa-miR-18a-3p, hsa-miR-664b-3p, hsa-miR-30c-2-3p, hsa-miR-4516, hsa-miR-6805-5p, hsa-miR-548t-3p, hsa-miR-4741,
hsa-miR-5698, hsa-miR-5010-5p, hsa-miR-650, hsa-miR-216a-5p, hsa-miR-302f, hsa-miR-4476, hsa-miR-3179, hsa-miR-4724-3p, hsa-miR-3913-5p, hsa-miR-367-3p, hsa-miR-5001-5p, hsa-let-7b-5p, hsa-miR-7515, hsa-miR-6870-5p, hsa-miR-19a-3p, hsa-miR-6794-5p, hsa-miR-4710, hsa-miR-6881-3p, hsa-miR-3187-3p, hsa-miR-2467-3p, hsa-miR-4284, hsa-miR-4756-5p, hsa-miR-4723-5p, hsa-miR-378a-5p, hsa-miR-184,
hsa-miR-876-5p, hsa-miR-505-5p, hsa-miR-4252, hsa-miR-6131, hsa-miR-519d-3p, hsa-miR-4701-5p, hsa-miR-204-5p, hsa-miR-4778-5p, hsa-miR-4463, hsa-let-7c-5p, hsa-miR-4755-3p, hsa-miR-640, hsa-miR-615-3p, hsa-miR-1911-3p, hsa-miR-363-3p, hsa-miR-185-5p, hsa-miR-6090, hsa-miR-5681a, hsa-miR-6085, hsa-miR-5696, hsa-miR-32-3p, hsa-miR-5691, hsa-miR-6133, hsa-miR-5186, hsa-miR-1267,
hsa-miR-3681-3p, hsa-miR-19b-3p, hsa-miR-383-3p, hsa-miR-3686, hsa-miR-3663-5p, hsa-miR-32-5p, hsa-miR-128-3p, hsa-miR-3654, hsa-miR-6873-5p, hsa-miR-497-5p, hsa-miR-665, hsa-miR-3194-3p, hsa-miR-378a-3p, hsa-miR-5699-5p, hsa-miR-431-5p, hsa-miR-155-5p, hsa-miR-4492, hsa-miR-4768-3p, hsa-miR-125b-5p, hsa-miR-181b-5p, hsa-miR-17-5p, hsa-let-7a-5p, hsa-miR-3671, hsa-miR-20b-5p, hsa-miR-488-3p,
hsa-miR-25-3p, hsa-miR-205-5p, hsa-miR-6077, hsa-miR-626, hsa-miR-4766-3p, hsa-miR-4804-5p, hsa-miR-3122, hsa-miR-6129, hsa-miR-625-5p, hsa-miR-6788-5p, hsa-miR-588, hsa-miR-1910-3p, hsa-miR-6127, hsa-miR-4537, hsa-miR-8065, hsa-miR-4325, hsa-miR-4714-3p, hsa-miR-6730-5p, hsa-miR-6883-5p, hsa-miR-1228-3p, hsa-miR-5092, hsa-miR-92a-3p, hsa-miR-9-5p, hsa-miR-183-5p, hsa-miR-3121-3p,
hsa-miR-940, hsa-miR-520d-5p, hsa-miR-6734-3p, hsa-miR-4758-3p, hsa-miR-4494, hsa-miR-1224-3p, hsa-miR-326, hsa-miR-1260b, hsa-miR-4644, hsa-miR-6780a-3p, hsa-miR-30a-5p, hsa-miR-4642, hsa-miR-3689c, hsa-miR-4498, hsa-miR-4525, hsa-miR-939-5p, hsa-miR-3972, hsa-miR-2909, hsa-miR-5591-5p, hsa-miR-149-3p, hsa-miR-30c-1-3p, hsa-miR-4649-3p, hsa-miR-1304-3p, hsa-miR-4300, hsa-miR-4306,
hsa-miR-4722-5p, hsa-miR-181a-2-3p, hsa-miR-30b-5p, hsa-miR-3908, hsa-miR-6785-5p, hsa-miR-4742-3p, hsa-miR-6876-3p, hsa-miR-3922-3p, hsa-miR-6760-5p, hsa-miR-6731-5p, hsa-miR-24-3p, hsa-miR-6513-5p, hsa-miR-3120-5p, hsa-miR-579-3p, hsa-miR-1273h-5p, hsa-miR-6783-5p, hsa-miR-4668-3p, hsa-miR-6733-3p, hsa-miR-6868-3p, hsa-miR-16-5p, hsa-miR-4505, hsa-miR-455-3p, hsa-miR-106b-5p, hsa-miR-6767-3p, hsa-miR-4665-5p,
hsa-miR-887-5p, hsa-miR-4510, hsa-miR-5703, hsa-miR-1231, hsa-miR-8055, hsa-miR-7-5p, hsa-miR-4423-5p, hsa-miR-1183, hsa-miR-3924, hsa-miR-1827, hsa-miR-2278, hsa-miR-1321, hsa-miR-607, hsa-miR-342-3p, hsa-miR-3667-3p, hsa-miR-3192-5p, hsa-miR-6732-5p, hsa-miR-6511a-5p, hsa-miR-7111-5p, hsa-miR-6130, hsa-miR-4278, hsa-miR-6501-5p, hsa-miR-124-3p, hsa-miR-532-3p, hsa-miR-4434,
hsa-miR-7157-5p, hsa-miR-1275, hsa-miR-4310, hsa-miR-6890-3p, hsa-miR-1343-5p, hsa-miR-8085, hsa-miR-4257, hsa-miR-6876-5p, hsa-miR-377-5p, hsa-miR-924, hsa-miR-6864-5p, hsa-miR-877-3p, hsa-miR-4435, hsa-miR-6825-5p, hsa-miR-3150a-3p, hsa-miR-6086, hsa-miR-4675, hsa-miR-33b-5p, hsa-miR-195-5p, hsa-miR-3689a-3p, hsa-miR-744-3p, hsa-miR-6763-5p, hsa-miR-4680-5p, hsa-miR-129-5p, hsa-miR-6759-3p,
hsa-miR-107, hsa-miR-5197-3p, hsa-miR-30b-3p, hsa-miR-1236-5p, hsa-miR-20a-5p, hsa-miR-6499-3p, hsa-miR-4772-3p, hsa-miR-15a-5p, hsa-miR-500a-5p, hsa-miR-7158-3p, hsa-miR-6736-3p, hsa-miR-4294, hsa-miR-3202, hsa-miR-185-3p, hsa-miR-3689b-3p, hsa-miR-548ap-3p, hsa-miR-4446-3p, hsa-miR-335-5p, hsa-miR-524-5p, hsa-miR-548s, hsa-miR-4317, hsa-miR-762, hsa-miR-324-3p, hsa-miR-92b-3p, hsa-miR-423-3p,
hsa-miR-3175, hsa-miR-548m, hsa-miR-103a-3p, hsa-miR-3612, hsa-miR-6864-3p, hsa-miR-222-3p, hsa-miR-421, hsa-miR-3672, hsa-miR-1247-3p, hsa-miR-6813-5p, hsa-let-7e-5p, hsa-miR-4739, hsa-miR-5006-5p, hsa-miR-450a-1-3p, hsa-miR-5094, hsa-miR-6726-5p, hsa-miR-4775, hsa-miR-148b-3p, hsa-miR-1-3p, hsa-miR-1290, hsa-miR-6893-5p, hsa-miR-6509-3p, hsa-miR-4728-5p, hsa-miR-15b-5p, hsa-miR-3190-5p,
hsa-miR-424-5p, hsa-miR-3176, hsa-miR-6827-5p, hsa-miR-526b-5p, hsa-miR-1260a, hsa-miR-1202, hsa-miR-367-5p, hsa-miR-6789-5p, hsa-miR-3942-5p, hsa-miR-7977, hsa-miR-1253, hsa-miR-920, hsa-miR-6808-5p, hsa-miR-4519, hsa-miR-4703-5p, hsa-miR-766-5p, hsa-miR-6838-5p, hsa-miR-93-5p, hsa-miR-219b-3p, hsa-miR-4635, hsa-miR-3677-5p, hsa-miR-30e-3p, hsa-miR-203b-3p, hsa-miR-7703, hsa-miR-5001-3p,
hsa-miR-4693-3p, hsa-miR-4716-3p, hsa-miR-891a-3p
